Organism: Candida dubliniensis CD36
Source: Gene Ontology annotations
Aspect: biological process
Evidence codes: IEA electronic annotation

Genes annotated directly: acts upstream of or within, IEA (4):
CAS1 RAD51 RPN10 SMT3

GO term: stalled replication fork localization to nuclear periphery
A cellular localization process where a DNA replication fork that has stalled is signaled to relocate and anchor to the nuclear periphery for the time necessary to complete recombination-dependent replication.
Identifier: GO:0120290
Synonyms: stalled replication fork localization to nuclear periphery involved in replication fork processing
Parent terms: is a cellular localization; part of replication fork processing
